Organism: Homo sapiens
Source: KEA3, The Kinase Library library
Content: substrates predicted from peptide-array kinase motifs

Predicted substrates (752):
PCLO, GMDS, CAMSAP3, SEC24B, PRRC2A, USP6NL, ZNF512B, MEF2D, USP20, GIPC1, MLXIPL, MED12L, TCOF1, ZFHX3, TRA2A, MTSS2, MIIP, HAUS6, RBM8A, MED12, TFAM, DNM3, KMT2D, CRTC1, ARID1A,
PHRF1, ANAPC2, MAP7, SND1, CHRM1, INO80C, MIA3, ISCU, SMARCC2, ROBO1, CORO7, RERE, PTOV1, SFR1, ELF1, DLGAP4, WWC3, TAF9, MPO, PLEKHA4, AREL1, MAST1, PRKD2, DTX3L, CGAS,
TRIM2, ATRIP, DOT1L, FOXO1, ZNF219, MAST4, CEP350, FGD5, KATNIP, NEURL1B, SPATA13, KIF3A, POLL, REXO1, BCOR, ESR1, DPH1, DYNC1H1, FANCE, TGM1, SETD5, PALMD, HDAC4, IRF2BP2, FXR2,
VRK3, MCRIP1, UBA6, BPTF, SAC3D1, PPP1R13L, SMAP2, MED9, FKBP15, KIAA1328, MAST2, DGKZ, LARP1, SIPA1, MAP1A, ANKRD33B, RGS14, IFT74, REV3L, SCAP, FLII, MTX1, JSRP1, CRYBG3, HNRNPUL1,
ARFGEF3, OGFR, PPP2R3A, AMPH, ZNF609, DNM1L, BRPF1, PPP1R3D, LUZP1, AATF, DOCK4, NUFIP2, BRCA1, MTCL1, PRKAG2, PKMYT1, IFRD1, BOP1, DST, CRY2, MED13, RIPOR1, RFC3, FANCM, ZNF608,
FAT2, SLC12A9, MMP14, PHETA1, RPUSD1, PPP1CB, CDC42EP4, RGL3, CXCL16, GLI2, PHF12, NKTR, TTC9, DNPH1, RBM4, SH3KBP1, RASAL3, GP1BA, FAM178B, PDGFRA, ANKRD34A, CAMSAP1, SRP72, IRF2BPL, SPEN,
CCDC137, CEP135, SPIRE2, EXO1, ZC3H4, ZNF777, PRR36, SHC1, XKR4, HEXIM1, RAP1GAP, BCL7C, PLEKHG5, TERT, SLC7A6OS, AKAP12, LDLRAD3, HNRNPF, MTSS1, KIF1A, NFATC2, CHERP, RBM17, PPP1CA, PLEKHA1,
FAM111A, CARMIL2, RAB3GAP1, AJUBA, RIMBP2, ZFP91, EPB41, NCBP3, CDCA5, NCOA1, ZNF513, TRPC6, RBM14, MSANTD2, CCNF, FCHO2, JMJD1C, ABHD15, TRPS1, RBM12B, TRIO, HELZ, EXOC3L2, NSD3, MYO19,
BTBD10, EXD2, PEG10, EPS8L2, FAM169A, VPS13D, EP400, HLA-A, TRIM24, ATP10B, PRAM1, PRICKLE3, ZSWIM8, CASP9, BCL11B, MICALL1, PHF20, HIVEP2, YRDC, INTS1, RBL2, RAD54L2, CDC6, SRRM1, ARRB2,
CREBZF, YJU2B, RASIP1, RABGAP1L, CBFA2T3, MYH14, IRS2, ZFPL1, DDX17, TSSC4, SCN11A, SKI, ERBIN, MS4A1, TMEM200A, HNRNPA3, TWIST1, PALD1, IKZF3, SPECC1L, PPM1J, ATXN1, NCOR2, ARHGAP35, CDK5RAP2,
ATN1, WASF1, MZT2A, EPS8L3, SHKBP1, INPP5J, SHROOM2, NFIX, MISP3, SIRT6, CCDC187, MYO1F, SRSF2, ZZZ3, AUTS2, CASS4, SOX13, ENOX1, RNPS1, SLC4A1AP, EMD, UBE2O, PROSER3, DLG5, PLEC,
SHANK3, MYO9B, BIN2, ADGRG1, CLTC, CDKN1C, KIF24, AKAP13, APC, MAST3, KIAA1671, PALLD, CCDC86, RGCC, PTPRF, PAGR1, SEMA6C, GATA3, PKP1, STXBP5, CIC, TMEM201, NFATC4, E2F4, RAP1GAP2,
KMT2B, NOLC1, MAP2K2, WNK1, EZH2, MAP1S, RC3H1, TSC22D4, NHSL1, ARAP1, BRPF3, TMED8, SYN1, GNAS, MAPRE2, DNM1, KIF1C, DNMBP, CHST14, TEP1, ARHGAP23, WDR44, CDC73, MAP7D2, CCDC9,
PDE4D, CCDC6, PHF2, TBX18, TACC2, MYOM1, MZT2B, FXYD1, NUP188, PDLIM2, SNIP1, CDC25B, CDCA2, PNPO, VGF, KBTBD11, ZNF318, MZF1, SRSF10, DOCK5, SHROOM1, NAPRT, COL4A2, KCNH2, CADPS,
CAPN2, TRIM3, KIAA1217, WIPF1, AKIRIN1, PITPNC1, ILF3, RFC1, SPRY2, CARHSP1, BRME1, PCM1, CEP41, ZFPM1, CABLES2, ZC3H11A, POM121, NIBAN2, ESS2, TTN, GSTA3, DROSHA, SENP3, HNRNPA0, RASSF1,
ARHGAP17, PROB1, TANC2, CAMSAP2, SMTN, SPEG, NCOA5, USP28, KIR3DL1, NCK1, TBKBP1, MYO16, ZC3HAV1, FAM171A2, LBR, MACF1, MICAL3, NCAPD2, NIBAN3, THRAP3, WAPL, ATAD2, COL14A1, ITPKB, KCNQ1,
TRIM26, MINK1, LMF2, GIGYF2, IQCC, DCUN1D4, ARFGAP2, TICRR, CCRL2, PI4K2B, SYAP1, DCBLD1, ACAP1, BICDL1, OSBPL11, RPL28, ERMP1, LMOD2, TGIF1, MAGI3, RASL11A, GAS2L1, CBL, ICE2, FOXQ1,
KLF11, AGPS, UQCRC1, TPRN, KDM3B, ZC3H11B, BRF2, TP53BP2, TAF3, SHROOM3, LSR, NOCT, PITPNM2, CHAMP1, ATG2A, XAF1, NEDD4L, WNK3, MAP2K1, WDR47, VSIG2, MED1, AGAP1, CEP131, PPP1R10,
LCP2, GTSE1, FILIP1L, TBC1D10B, RAVER1, MADD, MICALL2, MAP6, CSNK1D, PRRT3, PPP1CC, MORC2, DCP1A, PPP1R18, VCY, LATS1, WIZ, SOS1, HIVEP3, WDFY1, COL17A1, RPS7, LRRFIP2, NCF2, GATA4,
KAT5, LEMD3, TAF4, STK11, MBIP, WWC1, TRPV1, SPAG1, GSTA2, SPTBN1, ENOX2, HIRIP3, GSTA1, CTAG2, DGAT1, GFI1, SPAG9, SACK1H, SRRM3, CA13, RASSF7, ZNF638, TNIP1, RBM15, KIF19,
SUDS3, CLINT1, ZNF592, KRT6A, NEK9, CCDC74B, MFSD2B, KCTD2, SIK1, CIT, FOXO3, PALM2AKAP2, RECQL5, EPC1, HLCS, KALRN, WDR4, PTDSS2, BAP1, FHDC1, KMT2C, ADRA1D, UHRF1, KCNAB2, HSF1,
XIAP, FOXO4, TANC1, PPP1R35, ZC3H18, MCM9, DLC1, CASKIN1, PKD2, FBXO46, SYMPK, MPLKIP, USB1, KANK1, ITCH, AMBRA1, WASL, KANK2, NUMA1, XIRP2, VIM, PLEKHA6, ARHGEF6, MAPKAP1, JPT2,
SRRM2, TSHZ2, TBC1D4, PERM1, NCOR1, JMY, EIF4ENIF1, CLASRP, CPEB4, INCENP, KIF23, RALY, VIPAS39, TRAPPC14, FRMD4B, TACSTD2, ASCL2, NIPBL, DMRT3, CLASP2, CENPA, BAD, NKX2-4, HIC1, CUL4B,
GATAD2A, NCK2, MST1R, GATA1, CUX1, APBA1, HMGB1, PRRT4, HABP4, MAP1B, GFAP, HDAC7, KMT2E, SYT17, NFATC1, SLAIN2, ITPKA, NCF4, BEST3, THAP7, ZNF142, PANK2, SGIP1, DNAJC11, PHLDB1,
PPP1R13B, PBRM1, MKI67, IRS1, NECAP2, RAB11FIP2, RBBP6, LSM11, GON7, CDK17, ARHGAP9, CCDC74A, METTL14, MYPN, RAPH1, TMEM131, DGKQ, TENT4B, FAM53C, SCAF1, PLEKHA5, TPR, TNRC18, SETD1A, PDGFRB,
KIF11, KCTD14, FBRS, ACOT7, GLCCI1, PPP1R3G, TOMM70, COASY, NHSL3, CT83, EEPD1, GSS, AFF4, RLF, ADRB1, LEO1, UBTF, RPL13, RPAP2, CEP89, UBAC1, CROCC, MAP3K21, DAB2IP, GTF2I,
SSH2, TLK1, ELL, CEP170B, INPP5E, ADD1, SYNPO, SH3BP1, BIRC6, CDK13, MLLT6, GUCA1B, MDC1, FAT4, PKM, PKP4, KHNYN, CBARP, HCFC1, VWA5A, EP300, PEA15, VPS13C, CACNA1H, GSDMD,
YTHDC2, VCY1B, SRC, CDK12, SLBP, SUV39H1, CNOT12, DOK2, DDAH2, KANSL3, PRM2, TH, BCL9L, SEMA6B, RFX5, TIAM1, CDK11B, NFATC3, EOMES, SYNPO2L, EMSY, TBX21, NIBAN1, ZC3H13, KDF1,
SCNN1A, PDE3A, TRRAP, DMAP1, DENND2B, BICRA, SASH1, MAPT, AKIRIN2, NAMPT, CDK11A, ATXN7L2, CXADR, SALL3, HERC2, PDS5A, VDR, ZDHHC8, CDC42SE1, SMARCC1, MLLT10, RALGAPA1, RBM39, MAP7D1, CGNL1,
HPS3, CRACD, PTPRB, ASH1L, PARD3, SCAF11, ATXN2, ZBED4, RBL1, ARHGEF2, SIPA1L1, CLASP1, SOX5, ZNF446, CREBBP, CPAP, GPRIN1, PLK4, GRAMD1B, DENND3, ATP7B, FCMR, AR, SRSF1, CRTC2,
EPSTI1, TRA2B

Kinase: CDKL5 (cyclin dependent kinase like 5)
